Organism: Homo sapiens
Source: TransmiR v3, ChIP-seq

Level 1: binding at a predicted promoter (205):
hsa-mir-10392, hsa-mir-10393, hsa-mir-10394, hsa-mir-10395, hsa-mir-10396a, hsa-mir-10401, hsa-mir-1179, hsa-mir-1183, hsa-mir-1205, hsa-mir-1206, hsa-mir-1207, hsa-mir-12127, hsa-mir-12130, hsa-mir-12136, hsa-mir-1228, hsa-mir-1233-1, hsa-mir-1234, hsa-mir-1255a, hsa-mir-1255b-2, hsa-mir-1271, hsa-mir-128-1, hsa-mir-128-2, hsa-mir-1284, hsa-mir-1288, hsa-mir-1289-1,
hsa-mir-1292, hsa-mir-1294, hsa-mir-1301, hsa-mir-132, hsa-mir-1343, hsa-mir-139, hsa-mir-144, hsa-mir-1469, hsa-mir-15a, hsa-mir-16-1, hsa-mir-185, hsa-mir-195, hsa-mir-203b, hsa-mir-21, hsa-mir-212, hsa-mir-23b, hsa-mir-24-1, hsa-mir-2467, hsa-mir-26a-1, hsa-mir-27b, hsa-mir-3064, hsa-mir-3124, hsa-mir-3128, hsa-mir-3134, hsa-mir-3137,
hsa-mir-3150a, hsa-mir-3155a, hsa-mir-3162, hsa-mir-3171, hsa-mir-3176, hsa-mir-3177, hsa-mir-3178, hsa-mir-3180-1, hsa-mir-3180-2, hsa-mir-3180-3, hsa-mir-3180-4, hsa-mir-3183, hsa-mir-3196, hsa-mir-3199-2, hsa-mir-3202-1, hsa-mir-326, hsa-mir-330, hsa-mir-335, hsa-mir-339, hsa-mir-33b, hsa-mir-342, hsa-mir-3610, hsa-mir-3613, hsa-mir-3648-1, hsa-mir-3648-2,
hsa-mir-3661, hsa-mir-3665, hsa-mir-3678, hsa-mir-3908, hsa-mir-3912, hsa-mir-3913-1, hsa-mir-3913-2, hsa-mir-3940, hsa-mir-3978, hsa-mir-4256, hsa-mir-4263, hsa-mir-4276, hsa-mir-4325, hsa-mir-4440, hsa-mir-4441, hsa-mir-4486, hsa-mir-4488, hsa-mir-4496, hsa-mir-4508, hsa-mir-4517, hsa-mir-451a, hsa-mir-451b, hsa-mir-4520-2, hsa-mir-4525, hsa-mir-4530,
hsa-mir-4647, hsa-mir-4659b, hsa-mir-4660, hsa-mir-4667, hsa-mir-4669, hsa-mir-4672, hsa-mir-4673, hsa-mir-4674, hsa-mir-4680, hsa-mir-4706, hsa-mir-4710, hsa-mir-4712, hsa-mir-4714, hsa-mir-4715, hsa-mir-4716, hsa-mir-4723, hsa-mir-4726, hsa-mir-4732, hsa-mir-4734, hsa-mir-4736, hsa-mir-4741, hsa-mir-4749, hsa-mir-4754, hsa-mir-4761, hsa-mir-4766,
hsa-mir-4793, hsa-mir-4800, hsa-mir-4804, hsa-mir-497, hsa-mir-5004, hsa-mir-5047, hsa-mir-5087, hsa-mir-5093, hsa-mir-5189, hsa-mir-5194, hsa-mir-548al, hsa-mir-548aq, hsa-mir-548aw, hsa-mir-548bb, hsa-mir-548k, hsa-mir-548u, hsa-mir-548v, hsa-mir-5584, hsa-mir-5586, hsa-mir-5587, hsa-mir-559, hsa-mir-562, hsa-mir-563, hsa-mir-564, hsa-mir-5692c-2,
hsa-mir-5696, hsa-mir-596, hsa-mir-597, hsa-mir-6077, hsa-mir-6081, hsa-mir-612, hsa-mir-6131, hsa-mir-616, hsa-mir-649, hsa-mir-6504, hsa-mir-6511a-2, hsa-mir-652, hsa-mir-661, hsa-mir-6716, hsa-mir-6721, hsa-mir-6724-1, hsa-mir-6724-3, hsa-mir-6733, hsa-mir-6737, hsa-mir-6751, hsa-mir-6753, hsa-mir-6770-2, hsa-mir-6777, hsa-mir-6784, hsa-mir-6786,
hsa-mir-6787, hsa-mir-6796, hsa-mir-6805, hsa-mir-6821, hsa-mir-6825, hsa-mir-6842, hsa-mir-6849, hsa-mir-6859-1, hsa-mir-6859-2, hsa-mir-6859-3, hsa-mir-6871, hsa-mir-6874, hsa-mir-6883, hsa-mir-6892, hsa-mir-7-2, hsa-mir-7155, hsa-mir-760, hsa-mir-7705, hsa-mir-7846, hsa-mir-7854, hsa-mir-7976, hsa-mir-8055, hsa-mir-8066, hsa-mir-8075, hsa-mir-8089,
hsa-mir-9-1, hsa-mir-9-3, hsa-mir-922, hsa-mir-939, hsa-mir-9903

Level 2: binding at a promoter supported by high-throughput data (236):
hsa-let-7a-1, hsa-let-7d, hsa-let-7f-1, hsa-let-7i, hsa-mir-106b, hsa-mir-1182, hsa-mir-1204, hsa-mir-1227, hsa-mir-1236, hsa-mir-1254-1, hsa-mir-1256, hsa-mir-1267, hsa-mir-1273f, hsa-mir-1273g, hsa-mir-1278, hsa-mir-1285-1, hsa-mir-1289-2, hsa-mir-1290, hsa-mir-1293, hsa-mir-1296, hsa-mir-1302-5, hsa-mir-1303, hsa-mir-1306, hsa-mir-1307, hsa-mir-130b,
hsa-mir-1322, hsa-mir-1539, hsa-mir-17, hsa-mir-18a, hsa-mir-1908, hsa-mir-1914, hsa-mir-193a, hsa-mir-19a, hsa-mir-19b-1, hsa-mir-203a, hsa-mir-20a, hsa-mir-2277, hsa-mir-2278, hsa-mir-25, hsa-mir-26b, hsa-mir-2909, hsa-mir-301b, hsa-mir-30b, hsa-mir-30c-1, hsa-mir-30d, hsa-mir-30e, hsa-mir-3115, hsa-mir-3121, hsa-mir-3122, hsa-mir-3132,
hsa-mir-3140, hsa-mir-3146, hsa-mir-3163, hsa-mir-3173, hsa-mir-3198-2, hsa-mir-324, hsa-mir-340, hsa-mir-3605, hsa-mir-3618, hsa-mir-3620, hsa-mir-3651, hsa-mir-3652, hsa-mir-3659, hsa-mir-365b, hsa-mir-3677, hsa-mir-3680-1, hsa-mir-3680-2, hsa-mir-3686, hsa-mir-378d-2, hsa-mir-3916, hsa-mir-3917, hsa-mir-3936, hsa-mir-3939, hsa-mir-3942, hsa-mir-424,
hsa-mir-4258, hsa-mir-4285, hsa-mir-4315-2, hsa-mir-4444-1, hsa-mir-4449, hsa-mir-4453, hsa-mir-4458, hsa-mir-4470, hsa-mir-4498, hsa-mir-449a, hsa-mir-449b, hsa-mir-449c, hsa-mir-4503, hsa-mir-4504, hsa-mir-450a-1, hsa-mir-450a-2, hsa-mir-450b, hsa-mir-4515, hsa-mir-4519, hsa-mir-4632, hsa-mir-4633, hsa-mir-4641, hsa-mir-4642, hsa-mir-4651, hsa-mir-4653,
hsa-mir-4654, hsa-mir-4659a, hsa-mir-4666a, hsa-mir-4677, hsa-mir-4695, hsa-mir-4707, hsa-mir-4722, hsa-mir-4725, hsa-mir-4727, hsa-mir-4738, hsa-mir-4742, hsa-mir-4744, hsa-mir-4745, hsa-mir-4750, hsa-mir-4751, hsa-mir-4762, hsa-mir-4771-2, hsa-mir-4774, hsa-mir-5000, hsa-mir-5001, hsa-mir-5006, hsa-mir-5009, hsa-mir-5010, hsa-mir-503, hsa-mir-5094,
hsa-mir-5095, hsa-mir-542, hsa-mir-544b, hsa-mir-548ac, hsa-mir-548ar, hsa-mir-548at, hsa-mir-548b, hsa-mir-548d-1, hsa-mir-548h-3, hsa-mir-550a-1, hsa-mir-556, hsa-mir-558, hsa-mir-5581, hsa-mir-5582, hsa-mir-5588, hsa-mir-567, hsa-mir-5690, hsa-mir-5695, hsa-mir-5787, hsa-mir-579, hsa-mir-586, hsa-mir-590, hsa-mir-591, hsa-mir-593, hsa-mir-601,
hsa-mir-6070, hsa-mir-6075, hsa-mir-6079, hsa-mir-6084, hsa-mir-609, hsa-mir-611, hsa-mir-619, hsa-mir-626, hsa-mir-628, hsa-mir-629, hsa-mir-640, hsa-mir-647, hsa-mir-6501, hsa-mir-6508, hsa-mir-6511a-1, hsa-mir-6511b-2, hsa-mir-6512, hsa-mir-6515, hsa-mir-6516, hsa-mir-664a, hsa-mir-6719, hsa-mir-6728, hsa-mir-6729, hsa-mir-6734, hsa-mir-6741,
hsa-mir-6749, hsa-mir-6750, hsa-mir-6752, hsa-mir-6758, hsa-mir-6759, hsa-mir-6761, hsa-mir-6767, hsa-mir-6768, hsa-mir-6769a, hsa-mir-6770-1, hsa-mir-6770-3, hsa-mir-6772, hsa-mir-6775, hsa-mir-6776, hsa-mir-6778, hsa-mir-6780a, hsa-mir-6780b, hsa-mir-6783, hsa-mir-6789, hsa-mir-6802, hsa-mir-6803, hsa-mir-6804, hsa-mir-6816, hsa-mir-6817, hsa-mir-6831,
hsa-mir-6832, hsa-mir-6833, hsa-mir-6835, hsa-mir-6837, hsa-mir-6838, hsa-mir-6840, hsa-mir-6846, hsa-mir-6848, hsa-mir-6862-1, hsa-mir-6862-2, hsa-mir-6866, hsa-mir-6867, hsa-mir-6868, hsa-mir-6875, hsa-mir-6878, hsa-mir-6879, hsa-mir-6882, hsa-mir-6889, hsa-mir-6893, hsa-mir-7106, hsa-mir-7110, hsa-mir-7111, hsa-mir-7150, hsa-mir-762, hsa-mir-769,
hsa-mir-7706, hsa-mir-7843, hsa-mir-7974, hsa-mir-8072, hsa-mir-877, hsa-mir-92a-1, hsa-mir-92b, hsa-mir-93, hsa-mir-940, hsa-mir-942, hsa-mir-943

Transcription factor: MGA (MAX dimerization protein MGA)
